Organism: Homo sapiens
Source: Enrichr library BioPlex 2017
Set type: proteins that physically interact with the named protein or belong to its complex
Resource: http://bioplex.hms.harvard.edu/

Genes (11):
TUSC3 ANKRD29 NTAQ1 PPP2R2C PABIR1 WDR83 PLOD1 SCRN2 FHL3 SPIN2B IFI30

Gene list: FAM122B
